Set: PMC10363146-41598 2023 38681 MOESM1 ESM.pdf-417-RELA RELA
Species: Homo sapiens
Database: Enrichr library Rummagene transcription factors
Study: PMC10363146
Set type: gene sets mined from supplementary tables of open-access papers
Resource: https://rummagene.com/

Genes (26):
KNL1, KCNIP1, CDYL, DCAF8L1, PRDX6, FSD1, EMC2, WBP2, GOLIM4, HMG20A, STARD13, DCAF8L2, TGM5, MGAT4A, UBR3, SPESP1, NUP155, PIP4K2A, CEMIP, USP39, PDE1C, PEA15, STX12, AMBRA1, TULP1,
DMPK
